Organism: Homo sapiens
Source: miEAA, GO Annotations indirect mature

microRNAs (14):
hsa-miR-1203, hsa-miR-20b-3p, hsa-miR-2114-5p, hsa-miR-3929, hsa-miR-4478, hsa-miR-4750-5p, hsa-miR-485-5p, hsa-miR-5588-3p, hsa-miR-5690, hsa-miR-6499-5p, hsa-miR-665, hsa-miR-6720-3p, hsa-miR-6884-5p, hsa-miR-7977

microRNA set: starch catabolic process (GO:0005983)
